Gene set: PMC7538956-41467 2020 18817 MOESM1 ESM.docx-15-P53 Pathway Gene Set 4 TP53
Species: Homo sapiens
Database: Enrichr library Rummagene transcription factors
Study: PMC7538956
Set type: gene sets mined from supplementary tables of open-access papers
Resource: https://rummagene.com/

Genes (27):
- MXD4 (MAX dimerization protein 4)
- NHLH2 (nescient helix-loop-helix 2)
- NUPR1 (nuclear protein 1, transcriptional regulator)
- POM121 (POM121 transmembrane nucleoporin)
- PLXNB2 (plexin B2)
- PRKAB1 (protein kinase AMP-activated non-catalytic subunit beta 1)
- PITPNC1 (phosphatidylinositol transfer protein cytoplasmic 1)
- OSGIN1 (oxidative stress induced growth inhibitor 1)
- PHLDA3 (pleckstrin homology like domain family A member 3)
- MXD1 (MAX dimerization protein 1)
- PPM1D (protein phosphatase, Mg2+/Mn2+ dependent 1D)
- PCNA (proliferating cell nuclear antigen)
- NOL8 (nucleolar protein 8)
- NINJ1 (ninjurin 1)
- PLK2 (polo like kinase 2)
- POLH (DNA polymerase eta)
- NUDT15 (nudix hydrolase 15)
- NOTCH1 (notch receptor 1)
- POM121C (POM121 transmembrane nucleoporin C)
- PPP1R15A (protein phosphatase 1 regulatory subunit 15A)
- PMM1 (phosphomannomutase 1)
- PIDD1 (p53-induced death domain protein 1)
- PLK3 (polo like kinase 3)
- PERP (p53 apoptosis effector related to PMP22)
- PDGFA (platelet derived growth factor subunit A)
- POM121B (POM121 transmembrane nucleoporin B (pseudogene))
- NDRG1 (N-myc downstream regulated 1)
